# retrograde vesicle-mediated transport, Golgi to endoplasmic reticulum

Organism: Nakaseomyces glabratus CBS 138
Source: Gene Ontology annotations
Aspect: biological process
Evidence codes: IEA electronic annotation

The directed movement of substances from the Golgi back to the endoplasmic reticulum, mediated by vesicles bearing specific protein coats such as COPI or COG.

Genes annotated directly: acts upstream of or within, IEA (4):
CAGL0F02871g CAGL0I07381g CAGL0L13200g SEC28

Identifier: GO:0006890
Synonyms: cis-Golgi to rough endoplasmic reticulum transport; cis-Golgi to rough endoplasmic reticulum vesicle-mediated transport; cis-Golgi to rough ER transport; cis-Golgi to rough ER vesicle-mediated transport; retrograde (Golgi to ER) transport; retrograde transport, Golgi to endoplasmic reticulum
Parent terms: is a Golgi vesicle transport
